Cpeb1
Mus musculus, miEAA, miRTarBase mature

microRNAs (11):
mmu-miR-1931, mmu-miR-1a-3p, mmu-miR-206-3p, mmu-miR-25-3p, mmu-miR-32-5p, mmu-miR-363-3p, mmu-miR-367-3p, mmu-miR-466l-3p, mmu-miR-679-3p, mmu-miR-92a-3p, mmu-miR-92b-3p
